First heart field, Heart
Mus musculus, singleCellBase

Papers: Capturing Cardiogenesis in Gastruloids
Tissue: Heart

Markers, PMID 33176168 (3):
Nkx2-5, Tbx5, Hcn4
